Organism: Escherichia coli K-12
Source: Gene Ontology annotations
Aspect: molecular function
Evidence codes: IBA biological aspect of ancestor; IDA direct assay

Genes annotated directly (2):
- fucP (L-fucose:H(+) symporter): enables, IDA PMID:2829831; IBA
- galP: enables, IDA PMID:15558

GO term: galactose:proton symporter activity
Enables the transfer of a solute or solutes from one side of a membrane to the other according to the reaction: galactose(out) + H+(out) = galactose(in) + H+(in).
Identifier: GO:0015517
Synonyms: galactose:hydrogen symporter activity
Parent terms: is a galactose transmembrane transporter activity; is a hexose:proton symporter activity
